FOXF2 (forkhead box F2)
Homo sapiens, RegNetwork

Targets (406):
PUM2, KCNJ15, IFT70B, MRPS18B, PIP4P1, PTGIS, PLAG1, TCHH, MFSD11, LMBR1L, MRGPRF, MST1L, EAPP, ZNF366, SLC13A2, OR51E2, HOXC4, MIR3973, NR4A3, TRPS1, HOXA1, LOC642366, CRIM1, TGFB3, RPRD1A,
CLDN8, RFX8, CDKN1A, CRBN, SRGAP3, HOTAIRM1, SAMTOR, BMP15, B3GALT2, IFNE, HOXA-AS3, NKX1-2, LTAP1, PRDM1, LPAR4, PLCE1, SELENOP, HOXB13, ARHGAP24, MMRN1, CPSF4L, DICER1-AS1, CPEB1, RAPGEF4, SH3GL3,
PPM1D, XPO7, DISP3, RAPGEFL1, NINJ2, NRG1, LINC-PINT, AMPD3, MTSS2, SPATA13-AS1, OTP, SRSF2, CYP21A2, ZNF157, PTMS, CXCL12, ONECUT2, RBM20, CUL4B, SYDE1, OTUD1, RYK, MBNL1, CADM1, KIAA0319L,
UCKL1-AS1, THUMPD3-AS1, MIR3678, BHLHE40, ESR1, POU3F3, HOXC12, MIR4759, CPA2, NDUFA5, CELF4, WEE1, NRAP, KC6, CNST, NBAT1, SP4, TMCC1, TMTC1, LOC338963, STON2, TEF, ZNF32-AS1, RPS15A, EXT1,
CCNT2-AS1, ARRDC3-AS1, DTNA, DRG1, LINC00922, PCSK1, CBLN3, ITCH, FGD6, MYF5, KRTAP4-12, MIR103B1, TASOR, KLHL38, CFAP126, GTF2B, PTH1R, IKZF2, DHCR24, LINC00629, ESRRG, MARCHF4, FBXW7, GRK5, RUNX1,
DCAF11, HOXD8, NRN1L, MYH1, RAD21, MIR2467, TRAM1L1, PCDH18, BAMBI, PRSS37, ATP6V0D1, EMSY, PITX2, MIR99A, ITGB1BP2, HOXA4, TXNIP, MT1E, LINC02499, AJUBA, DMRTB1, NUBP2, YTHDC1, MIR133A1, ZNF32-AS2,
WIPI2, IDE, HNRNPDL, ARHGEF12, DENND4C, PDE6D, TRPC4, PPP2R3A, MFSD6, TSPAN5, MIR4302, LINC01913, GABBR2, RARA, TP53I13, CNTN5, TSPAN8, SMURF2, CRTC2, FOSL2, YES1, AP3B2, BCAS3, TOMM40L, SOD2,
AMDHD2, INPP4A, LMO3, ZNF362, LTB, UBALD2, BMP2, MIR636, EN2, FGB, EFCAB5, VXN, MSC, AP4M1, UBE2E3, PRXL2A, CCDC157, SLC34A3, MIR30A, NIPBL, MIR5187, MECOM, BCORP1, MXD4, ADAMTS13,
HR, EVX2, MAP4K5, RPL34-DT, SIN3A, SQSTM1, NSD1, MIR608, TRAF3IP2, CCDC140, PAWR, ZNF487, PCGF5, ZC3H11D, NT5C, HELT, TOR1AIP1, NFATC1, NECAP2, MIR10A, SCRN3, CYP21A1P, TRIM23, CLIP3, NFE2,
HAND1, NLGN2, APLNR, OTOP2, TBP, RUNX1T1, DEDD, ITGB1, RIMS1, SPMIP5, TNNI3K, WASF2, S100G, MIR1275, RALBP1, PDGFA, ACKR4, MXI1, NFKBIA, ZBTB20, SFTA3, PDZD7, RPL7, UBE2G2, C3orf52,
SEMA4G, WDR46, IGF1, GJB1, ETV5, CTSF, DCN, TCF4, BROX, WDFY3, GATA3, KIAA0586, MIR135A2, PSG7, TET2, HOXB4, MZT1, LINC01089, OAZ2, THSD7A, LEF1-AS1, AKAP13, DCAF16, SKIDA1, RIC8B,
SGO1-AS1, NEK7, LZTS2, PCDH10, UPK2, RGS4, C1QTNF7, SPINK1, STK11, TAF8, DCP2, LINC00307, MIR4740, KLF4, CDX2, SLC12A6, EHF, TXNDC12, MRPL13, HMGA1, TMEM178B, NGF, SERTAD4-AS1, NGEF, MCTP2,
MIR4734, LINC00924, LINC00674, BAIAP2-DT, RORA, RBP4, HOXA10, BRAF, FOXP1, COL13A1, MEX3B, CHD3, LOC100130880, RNF220, NEMF, VAC14-AS1, PLVAP, MIRLET7C, IL22RA1, MIR572, LINGO2, VEGFB, SMARCAD1, MT1F, LMO4,
TGFBR3, SNORD91A, BTBD8, STARD10, PEF1, VWA3B, NFATC2, UHRF2, LOC100126784, C2CD2L, TIPARP, SLC43A1, IMPDH1, GZMA, FAM20A, FOXO3, C9orf85, SLC7A2, MIR152, MIR4514, ACVRL1, CSNK1D, RNF14, PAIP2B, ANK3,
PIMREG, PRPS1L1, MIR3666, CRCT1, RMI1, SEPTIN7, KANSL1, GOLGA1, BEST2, MIR3668, SPOCK3, TPPP2, MIR30E, RMST, ATXN1, CCDC28A, NAP1L3, MIR384, RTL9, EIF4E, SEC62, HOXA11, MIR30C1, OGG1, HMGB2,
ITPRID1, PTCH1, MED8, CELF2, CDKN1B, SLC24A1, OSR2, C10orf90, CLEC11A, MICU2, MIR3610, PER1, USP6NL, RPP21, LAYN, TKFC, ZSWIM4, SNORD91B, GPR137B, IRS1, NEDD4, SMARCA2, MIR5580, CNRIP1, LEFTY1,
CITED1, MIR760, SNX10, TCAF1, ADARB2, LOC100507346
